Human immunodeficiency virus type 1 (BH8 ISOLATE): curated Gene Ontology annotations
Source: UniProt-GOA
Evidence codes: ISS sequence or structural similarity

clathrin-dependent endocytosis of virus by host cell (biological process, GO:0075512)
- env (Envelope glycoprotein gp160): involved in, ISS

fusion of virus membrane with host plasma membrane (biological process, GO:0019064)
- env: involved in, ISS

viral protein processing (biological process, GO:0019082)
- env: involved in, ISS

virion attachment to host cell (biological process, GO:0019062)
- env: involved in, ISS

host cell plasma membrane (cellular component, GO:0020002)
- env: located in, ISS
